Relations of Homo sapiens USP3 in MSigDB transcription factor motif sets, through Pathway Commons

USP3 has its expression controlled by BACH2; ELK1; ESRRA; ETS1; ETS2; ETV7; FOXF2; FOXJ1; FOXO1; FOXO4; HNF1A; JUN; LEF1; MYOD1; NR1H4; REPIN1; SP1; TP53.